microRNA set: UCUUGGA
Species: Mus musculus
Database: miEAA, miRBase Seed family mature

microRNAs (1):
mmu-miR-470-5p
